Organism: Mus musculus
Source: Enrichr library ENCODE TF ChIP-seq 2015
Set type: target genes near binding peaks of a transcription factor in ChIP experiments
Resource: http://genome.ucsc.edu/ENCODE/downloads.html

Genes (1999):
Zfp1, Dnajc12, Cstad, Ube3d, Nme1, Gucy1a1, C1rb, Kctd13, Ric8b, Ifit2, Mrpl52, Fyb1, Hbq1b, Snf8, Nup160, Cytip, Thoc3, Pdia6, Slx4ip, Usp28, Hmox1, Grcc10, Ubac1, Mdc1, Tyw3,
Gm13363, Ccr4, Rad23b, Bltp3a, Tmem258, Ifit1, Prrc2c, Slc5a6, Plekha4, Gclc, Rgs16, Casp1, Timm13, 4930453N24Rik, Tln1, Zfp553, Cenpk, Eid1, Mccc1, Dguok, Frat1, Rpl38, Rps10, Mynn, Scara5,
Il3ra, Rrm2b, Stambpl1, Mnd1, Rhoh, Pigp, Ddx23, Gm20257, D130043K22Rik, Tceal9, Dpcd, Babam2, Stam, Rdm1, Hes1, Gm20604, Vsig10, Cd300ld3, Pex19, D130017N08Rik, Lysmd3, Gm6981, 1700029H14Rik, Mir148a, 2610005L07Rik,
Zfp319, Fbxw2, I730030J21Rik, Fgfr1op2, Snrnp70, Abtb3, D330041H03Rik, Tmem131l, Sufu, Fhad1os1, Icosl, Chmp2b, Commd8, Wdfy2, Plpbp, Nap1l2, Shox2, Milr1, Zw10, Ppfia3, Zdhhc16, Dffa, Commd10, Tbrg4, Sh3bgrl,
Gse1, Dynlt1b, Oip5os1, Atg16l1, 2210016L21Rik, Trnau1ap, Shmt2, 9330159F19Rik, Eya3, Zfp719, Rnf113a2, Stip1, Mitd1, Gripap1, Snord49a, Atp6v1g1, Rcan3, Nfxl1, Prpf4b, Pebp4, Pptc7, Pira4, Fbxw7, Jak2, Eif4e,
Slc31a2, Sertad1, Fes, Mmut, Klf5, Fam174c, Tuba1a, Ppp1r9b, Tjp2, Dot1l, Gm16675, Mettl15, Xrn2, Epas1, Rasd1, Gtf2h2, Rps6kb1, Bard1, Phf6, Terc, Zfp867, Dnajc2, Tnrc6a, Gypc, D16Ertd472e,
Fhl3, Nars1, S100pbp, Dzip3, Pds5b, Kiz, Wdfy1, Cc2d2a, Ints13, Ciz1, Nxpe3, Dlat, 1600020E01Rik, Ppme1, Serpinb6a, Trap1, Bmf, Tpmt, Stam2, 1700018L02Rik, Krt222, Zfp664, Pik3r6, Etv4, Smc4,
Ehf, Atcay, Il12rb1, Chmp1b2, Slc25a11, Il1r2, Lockd, Luc7l2, Fam124b, Ncor2, Vcf2, Prss44, Ccnk, Cstb, Atp5f1b, Rps15a, Ybey, Arrb2, Ctsc, Thoc1, Comtd1, Drc4, Brat1, Atp8b3, Kbtbd7,
Itga3, H3c11, STXBP3A, Gpatch11, Shmt1, Snx29, Ydjc, Smc3, Elp3, Nhlrc2, Bcas1os2, Gm16894, Lpxn, Raet1e, Gm10532, Gskip, Mmachc, Enthd1, 9530068E07Rik, Oas1c, Pla2g1b, Itga4, Dstn, 2410006H16Rik, Pfn1,
H2-Ob, Dnai3, Taf6, Pif1, BC125332, Edrf1, AI450353, Gnb2, Hey2, Rad51, Nuf2, Ddb2, Peli1, Ppp6c, Nup205, Nek5, Mir199a-2, Rnf5, Hspa13, Melk, Hacd3, Plbd2, Abi1, Setd7, Btd,
Dtd1, Wdr19, Wdr5b, Fam185a, Dclre1a, Pmf1, Siah1b, Sord, Tspyl2, Rsbn1, Coprs, Psma4, Psmc6, Fzd7, Rad9b, Asxl1, Pitpnc1, Trpa1, Dph5, Mier3, Myadml2, Ilk, Abcc10, Strn4, Scarna17,
Lrrc46, Golga3, Usp15, Ppm1k, Rprd2, I830077J02Rik, Gem, Ppp1ca, Nploc4, Zfp507, Rpl41, Ube2e3, Nagk, Hyal3, Gosr2, Sap30, Hoxc5, Arcn1, Trim11, Casp4, Hmgcr, Tpk1, Vps26c, Cd180, Zfp672,
Nos2, Pdia3, Mfap3l, Eif3k, Trib2, Kntc1, Liph, Foxo1, Mrpl14, Msl1, Gm5475, Tspan6, Exd2, AA465934, Fancc, Txlna, Yju2, Pals2, Usp33, Gm10516, Zfp456, 4930419G24Rik, Ppp2r3c, 1110020A21Rik, Kynu,
A930015D03Rik, Lbh, Sp140, Slc25a35, Ct55, Zmym2, 9130230L23Rik, Etv5, Rngtt, Seh1l, Cyp51, Stx11, Larp7, Gtf3a, Ing3, Ttc28, Mmadhc, Kat8, Cdk11b, Rbm47, Cklf, Tbc1d10b, Edf1, Anxa7, Rsrc1,
Rpl27, Irf2, Pnpla8, Yipf4, Zfp182, Dop1b, Slc9a8, 5430437J10Rik, Pafah1b2, Gnb1, Crppa, Rsrc2, Ndfip1, Atp11b, Akirin2, Hnrnpl, 4930412C18Rik, Mtmr4, Spg11, Zng1, Dnlz, Fus, Sppl2a, Nhp2, Anapc5,
Shank2, Tfr2, Slc29a3, Dpysl2, Map4k1, Gatc, Carmil1, Srd5a3, Gpn3, 9330175E14Rik, Sarm1, Zfp3, Manea, Pcdhb16, H3c3, Vwa8, Csgalnact2, Apom, Hmgb1, Cdc26, Cnot11, Ly6a, Zbtb38, Gm15708, Eif2d,
Samhd1, Gas7, Ndufs6, Pcyox1l, Taf1, Aox4, C920021L13Rik, Il23a, Fis1, Cep164, Phf21b, Bcar3, Lrr1, Brca1, Ces1d, GM14548, Gimap8, Aifm1, Ifi204, Smad7, Mex3c, Thbs3, Aph1c, Blk, Tpm3,
Naa50, Plod3, H2-DMb2, Sftpd, Itm2b, Cyth4, Gm20735, St3gal4, Nemp2, Fam76b, Lamp2, Tex30, Ubr7, Atad1, Mcub, 1700030K09Rik, Gnb1l, Aicda, Gtf2a1, Slc25a38, C1ra, H2-M3, Ess2, Immp2l, Zmym6,
Tslp, Rell1, Rpp21, Plin1, Snapin, Lncbate10, Nxt2, Tma16, Serpinb9, 5830432E09Rik, Mapk8ip3, Alpl, Pus7l, Oas1a, Hif1a, Washc1, A630072M18Rik, Glo1, Hells, Sfxn1, Ndufab1, Arl8b, Zmat1, Lin9, Slc39a9,
Lhx1, Mrpl9, Snrnp35, Ppm1d, Irak2, Kdm3a, Magi3, Was, Mtmr11, Slc38a2, Alg5, Vgll4, Gja1, Stk25, Fnip1, Cask, Phc1, Qsox2, Slc14a1, Rbm12, Luzp1, Ralgapb, Cdca4, Irgm2, Sntb2,
Klri2, Stat5a, Med9, Irf2bp1, Prpf38a, Rcc2, Gm4861, BC024386, AK010878, Mir1956, Prkacb, Spata13, Tshz1, Cd48, Tor1aip2, Nr3c1, Got1l1, Rnf141, Akt2, Rpa2, Ccdc93, Gm15787, Hexim1, Ebi3, Khnyn,
Rnf138, A730082K24Rik, Pnldc1, Wbp1l, Zfp27, Drc2, Stag2, Med9os, Dnajc14, Zbtb43, Abcg1, Gstt2, 6820431F20Rik, Zmat2, Maged1, Akr1b7, Patl1, Map2k6, Mrpl32, Tulp4, Nanp, Zfp101, Gpr183, Lsp1, Hsd17b10,
Acadsb, Poc1b, Slc9a1, Psmd7, Gm1965, Txnl4b, Tmem242, Gsdmd, Mcm3, Fam162b, Kcnk6, Srrm2, Chek2, Gadd45g, Tecr, Neu1, Tspan31, 2310010J17Rik, Prnd, Mrpl10, Coq8a, Uimc1, Scmh1, Bnip3l, Smchd1,
Zbtb14, Slc35b4, Garem2, Kansl1l, Ifit1bl1, Mcm2, Inip, C1ql3, Kdm5a, Sike1, Polr2h, Crebbp, Brpf3, Cnppd1, Vhl, Ppcdc, Mif4gd, Ext2, Zfp512, Smpd1, Cryl1, Cdca7l, Ferry3, Fndc7, Thumpd2,
Stamos, Copz2, Mthfs, Tle3, Cast, Dhx8, Iqcg, Pira7, Matk, Tm9sf4, Nmt1, Iars2, E2f2, Fdps, Kmt5a, St6gal1, Slc39a2, Tle2, Nek8, Aga, Plpp6, Gdi1, Specc1, Katnbl1, Hnrnph3,
Caap1, Adamts6, Gm10267, Tspan8, Zfp946, Crocc, Sgcd, Camk1g, Luc7l, Scamp3, Nasp, Magt1, Pole2, 4921509O07Rik, Tmem192, Ugdh, Chn1, Tmem169, Cfap61, P2ry6, Ppp1r15a, AW549877, Mtx1, Fggy, Ndufs1,
Il2ra, Coq5, Mdk, Zfp639, Syt12, Mzf1, Tgds, Zfp729a, BC025920, Ift80, Arhgap25, Mast1, Vrk1, Cep83os, 5031434O11Rik, Mtif2, Rnf103, Mef2d, Egr2, Ddhd1, Tspan14, Gata3, Birc6, Galnt12, Leo1,
Mettl22, Tarbp2, Snx10, Yars1, Prorp, Tlr3, Pgap6, Kpna2, 1700003P14Rik, Bcl2a1b, Srsf1, 9430038I01Rik, Rint1, Tyro3, Nipsnap2, Tango6, Cat, Snx3, Cass4, Eeig2, 5530601H04Rik, Cabcoco1, Wee1, C2cd3, Acp6,
Pot1b, Terf2ip, Ppp2r5b, Prox1, Ing4, Clk3, F9, Gins1, Srpk2, Cdk17, Myadm, Fbxw9, Adam17, Fyttd1, Dynll1, Slc2a3, Gm8369, Nqo2, Nf2, Stat1, Zfp85, Erh, Appbp2, Insyn2b, Nfu1,
Hpf1, AA987161, Gm13544, Bmx, Kif5b, 1700029N11Rik, Ska1, Prkrip1, Rfx5, Wdr76, Tfe3, Stc1, Sod1, Bclaf3, Sec24c, Sh3kbp1, Vps51, Dtnb, Scarna2, Atg12, Trappc9, Plekha3, Rlbp1, Zbtb1, Dleu2,
Mri1, Wdr45, Csnk1a1, Usf2, Pttg1, Sema3g, Adamts7, Shprh, Fam98a, Mir1894, Cnpy3, Il1rap, Cenpq, Batf, Tnfsf15, Ank3, Or5k8, Fastkd1, Lst1, Prpf39, Tasl, Klf7, Wdr75, Emp1, Pisd-ps3,
Zfp251, Gm14634, Spred2, Acap1, Casp8, Slu7, Arpc5l, Lsm11, St8sia4, Cdc73, Gm17745, Snord55, Spry4, Ca12, Cd53, Srrm1, Mrps33, Irak4, Cbx6, Samd9l, Ptcd2, Coq4, Akr1b10, Ptpmt1, Hpdl,
Prss34, Ccdc88a, Map2k7, Nf1, Tctn1, Carmil3, Lpar4, Ap3s1, Creb5, Rap1a, Casp8ap2, Vegfd, Mrpl30, Actr8, Rps29, Morrbid, Rpl35a, Dyrk1a, Platr14, Rbm45, Pja1, Gdi2, Trim37, Med18, Rnf41,
Ncoa4, Pdzd11, Setd4, Dnal1, Ccdc77, Pccb, Atad2, Armh3, Rmp24, Ddx5, Spsb3, Zfp738, Abhd12, Kdm4d, Ttbk1, Mir1903, Sec14l5, Ralgapa2, Ryr3, Pdxdc1, Ccdc116, 2310068J16Rik, Smg7, S100a4, Cabyr,
Ppil1, Pik3c3, Timm10, Sp110, Kdg4, 9330117O12Rik, Fas, Slc35d2, Tbx15, Rps8, Tecpr1, Setx, Nat2, Vcam1, Fut8, Tafa2, Qki, Tmem33, Or1e29, Ercc6l, Adra1a, Ubc, Chsy1, Nelfcd, Atp1b2,
Cep83, Acyp1, Supt20, Cep57, Sart3, Slc9b1, Ercc4, Pom121, Rgs13, Haus2, Kdm2b, Abca6, Psenen, Hexim2, Cct6a, Eif5a, Zfp784, Sesn1, Entpd1, 9230116N13Rik, Ptprc, Psmb7, Recql, Ppp1r10, Rnase6,
Rfx2, Catsper2, Atg2a, Rft1, Id3, Ift70a2, Tex13b, Ccser2, Wwp1, Tbl1xr1, Izumo4, Mfap3, Rp9, Fbxo47, Pola2, Myrfl, Mreg, Bcl7a, Ttyh2, B3gnt5, Lhx1os, Gm19557, Plk2, Asl, Catsper4,
Il10rb, Anapc1, Septin1, Hmbs, Tagap1, Tmed3, Elmo2, Zpbp2, U2af1l4, Rpl7, Nubpl, 5730460C07Rik, 1110038B12Rik, Hsd3b7, Nde1, Sec14l1, Kat2a, Vps39, Cxcr5, App, Samd1, Dnaja1, Sh3bp5, Tmod3, Mgst2,
Lta, Mppe1, Rnf135, Slc10a3, Agpat3, Ttll6, Fhit, Nfkbiz, Ddx59, Polr2i, Zfp40, Morf4l1, 1700022H16Rik, Ggt5, Xrcc5, Polrmt, Mbnl1, Mir5131, Epcam, Fsbp, Atxn2l, Npcd, Snu13, Zfp282, Pcdhga1,
Tox, Eef1b2, Gm11696, Bcl11a, Naa25, Tjp3, Azi2, Habp2, Gm5464, Marchf8, Hcar2, Zfp346, Bdp1, Ung, Snrnp200, Ap1g1, Tnfaip6, Gpr35, Tnfaip8, Ccdc138, 4831440E17Rik, Mttp, Bag4, Csnk1g3, Rai1,
Tmem82, Zc3h6, Cahm, Clec1a, Hint2, 2810408M09RIK, Slc30a1, Syngr4, Mtmr1, Zfp367, Rtraf, Tpra1, Rnps1, 1700125G22Rik, Psma1, Gatm, Zkscan3, Alg6, Timmdc1, Gm1653, Znhit3, Fmnl3, Uck1, DUSP13, Qars1,
Riok1, Rapgef6, Dok3, Ciao2a, Hlx, Gm815, Nabp2, Glud1, Zcchc13, Lrrc49, Sptan1, Ccn4, Eif1ad, Psph, Slc25a20, Cryz, Ralgps1, Pou2f2, Cep85, 2500004C02Rik, BC030867, Myc, Parl, Map6, Morf4l2,
Ttc9c, Runx3, Prdx6, Tmem143, Ect2, 2410002F23Rik, Fig4, Clcf1, Rcn2, Atp6v0b, A330069E16Rik, Fam111a, Dpagt1, Map2k5, Plpp3, Slamf6, Rhbdd3, Susd3, Nudt7, Fam13b, Tcf7, Nubp2, Gm16973, Cox7b, Itgam,
Arhgef4, Ttc8, Chfr, H2az1, Tfap4, Zfp438, Mir9-2, Cdc25a, Cdkn1b, Oas1b, Nmnat3, Pcgf5, Tra2b, 1810014B01Rik, Poc1a, Nup98, Srcin1, Nfkbie, Def8, Taf1d, 5730420D15Rik, Grik4, Miga2, Abraxas2, Swsap1,
Miso1, Nbr1, Gm2447, Vrk2, Akap12, Tut4, 4921531C22Rik, Snx4, Ppp1r16a, Pold4, Ccdc191, Polr3g, Sbf1, Zfp64, Dhx38, Appbp2os, Garin2, Snord49b, Evx1, Ewsr1, Gbp11, Slamf1, Lrrc1, Lrig2, Adtrp,
Lgi1, Dus3l, Clspn, Pigc, Ppwd1, Tmem67, Slc35a2, Ubap2l, Zfp658, Ccdc80, 2610206C17Rik, Spp1, Bltp2, Pdgfa, Prkcz, Acsl4, Cdca5, Fam216a, Mgat4a, Cdyl2, Rprd1b, Cxxc1, Slc30a5, Pmaip1, Zfp809,
Zfp821, Nol8, Ube2a, Sec16b, Nr1h2, AW495222, Gm2109, Ddx20, Cwc15, Oxa1l, Suz12, Ghr, Neat1, Gga2, Atxn2, Dync2i2, Zkscan8, Ndufc1, Dlg1, Acvr2a, Spsb1, Hirip3, Sh3bp5l, Banf1, Tmem102,
Exosc1, Noxa1, Zfp574, Retreg2, Tmem186, Ndfip2, 1700066B17Rik, Zfp637, Pcbd2, Slx1b, Pmm2, Pigo, Nbn, Card11, Enpp2, Itprid2, Sqor, Ceacam9, Lum, Szrd1, Zbtb24, Tlr7, Arhgap15, Erbin, LOC100504703,
Rab6a, Jhy, Pik3r1, Tmem60, Stk38l, Marcks, H2ac10, Hacl1, Glrx2, Krt86, Wdr6, Wrap73, Psmd14, Kcnmb4, Dcaf5, Cd28, Rab11b, Stx5a, Ndufb7, Rps6ka1, Ocrl, Setd3, Gm13483, 4933432I03Rik, Frem3,
Ublcp1, Immt, 2200002J24Rik, Phlpp2, Ppp6r2, Inpp4a, Plscr3, Zfp607a, Baz2b, Zbtb25, Helz2, Gbp7, Cpsf3, Elapor1, P2ry14, Gm2093, Extl1, 4930503L19Rik, Nupr2, Slc39a14, Gadd45b, Plcd1, Stt3b, Ifna13, Klhl11,
A930024E05Rik, D030056L22Rik, Sae1, Ubb, Cox6c, Mtif3, Oasl2, Pcgf6, Mir1931, Zcchc8, Slc25a14, Ltap1, Mrps27, Trappc1, Chd2, Ttll9, Acot9, Strn3, Rad51c, Trim56, Pdpr, Gm4532, Lgals1, Sult1c2, Ifit1bl2,
4930511M06Rik, Khk, Mrpl48, Cnpy4, Eif3l, Spata6l, Usp51, Kif4, Ets1, Tcf12, Eefsec, Cenpa, Gm19705, Nlrp1b, Bkgd, Sephs1, Ints2, Hnrnph1, AA387883, Thrap3, AW209491, Lemd3, N4bp2l2, AI836003, Ccdc146,
Nudt5, Six5, Npepps, Btk, Cltb, Trim34a, Wdr1, Zc3h12c, Ccdc22, Frg1, Arf5, Brip1, Igf2bp3, Hoxa3, Lrrc57, Mcf2, Hnrnpul2, Taco1, Mad2l1, Dbp, Arhgap21, Naa15, Apod, Oma1, Rprd1a,
Tmem100, Dusp16, Naa38, Capns1, C030018K13Rik, Zfyve27, Stard13, Misp, Lsg1, Plek, Tuba1c, Terf2, Cdkal1, Crtc2, Btbd9, Cfi, Etv1, Pbld2, Rbm5, Mob3a, 1810024B03Rik, Tmem18, Npepl1, Dnajc13, Pdgfrl,
Tsg101, Slc41a2, Ankrd40, Tfam, Lamtor3, Mnat1, Prkce, Dok2, Itpkb, Zfp280b, Glg1, Sik2, Polq, Tubg2, Naa16, Amhr2, Cnksr3, Ahsa2, Mir10a, Foxd2os, Abcg2, 4930519D14Rik, Rhoj, Sp5, Rptor,
Atxn3, Trp63, BC051142, Cfp, Ulk2, Soat1, Zfp608, Il10, Hpse, Atp6v1a, Chac2, Zfp423, Mdm2, Smpd5, Dpf3, Celf2, Slc25a3, Dhx58, Mapkbp1, Nup35, Jak3, Mus81, Stx3, Utp14a, Prdx6b,
Smyd3, Rps26, H4c4, Tbcb, Cdc123, Lrrc39, Rpl5, Hilpda, Ccar1, Cabp1, B4galt7, Crim1, Calm2, Art1, Arl5a, Trappc13, Tspo2, Gcat, Ebf1, Psmb6, Fos, Epc1, 1700072O05Rik, Sh2b3, Mon2,
Crnkl1, Trerf1, Lancl1, Ambra1, Gpr171, Fli1, Prkar1a, Mcfd2, Stard6, Ilf3, Poll, St6galnac3, Fam98c, Mga, Ogt, P2ry12, AI462493, Tmem59, Gpm6a, Trub2, Selenos, Syt17, E130102H24Rik, Pcdh17, Mta2,
Trim36, Rlim, Carhsp1, Ttc3, Fam117a, Trmt10a, Esyt2, Avl9, Dr1, Zc3hav1, Txndc12, Phgdh, Arhgap18, Ier3ip1, Ubr2, Naa20, Mir155, Oxnad1, Cep57l1, Las1l, Gfod2, Pla1a, 2310011J03Rik, Triap1, Dclk2,
Lag3, Cltc, Pira11, Phf11b, Mir129-2, Vps37b, Mcm3ap, Cep72, Slirp, Ms4a1, Rnf121, H4c8, Eif3c, Ager, Hivep2, AU023762, Klf10, Letm2, Plscr5, Cyb5r1, Gng2, Aldoa, Ywhag, Gm2a, Slc36a4,
Hoxc6, Nfx1, Sumf2, Mospd3, Prpf3, Nol7, Tmem9b, Chlsn, Oosp1, Creld1, AI607873, Spa17, Plcl2, U05342, Zfp345, Bex6, Rpl10, Dcakd, Blmh, Rpl39, Gli1, Fars2, Gas2, Klc2, Lyrm4,
Nr2f6, Cep41, Krt24, Tmem63b, Gpbar1, Stim2, Gm10445, Barhl1, Nlrc4, Phf8, Trim23, Card6, Tnpo2, Trpc2, Bcl6, Parp1, Ube2d2a, Plxnd1, Calr3, Ubald1, Snhg5, Pop4, Zfx, Nat10, Mbtps2,
Tent5a, Zfp964, Tnni2, Dhrs3, Stard3nl, Bach1, Ipo11, Lyl1, Psma2, Zfp618, Orc4, Utp14b, Zfp827, Phtf2, Tcof1, Rab10os, Prg3, Grpel2, Hnrnpu, Hmg20b, B230217C12Rik, Atp7a, Pgbd1, Snhg17, Ssb,
Mcm9, Nop58, Ino80c, Amigo1, Adh5, Dlgap5, Mlxip, 4930428O21Rik, Prpsap1, Serpina3i, Erlin2, Rilpl2, Polr3a, Ccm2, Csrnp1, Cnot3, Zfp1004, Eya1, Themis2, Scfd1, Cers1, Cops8, Arhgap31, D630003M21Rik, Tent2,
Ccdc92, Ccdc14, Llgl1, Zfp518a, Tnfrsf26, Prpf19, C2cd5, H2ac19, Zfp207, Supt16, Atxn1l, Bmi1, Fbxo36, Nr6a1, Fignl1, Eif2b3, Skida1, Tnpo3, Ctsl, Slc16a14, Med17, Wdr53, Clec4a1, Mir5122, Tpx2,
Pacsin2, Trp53bp2, Abi3bp, Sh3glb2, Zmiz2, Egln2, Pcdhb18, Ybx3, Hip1r, Csf1r, Rcor3, Ctsz, Cirbp, Spata6, Cradd, Mcat, Pgam1, Trappc5, Zfp52, Mir124a-1hg, Rtf2, Sinhcaf, Tspyl3, Reps2, Gimap1,
Itgb3, Pak6, Speer4cos, Clmn, Vmn2r29, Mkln1os, Igf1r, Rnf169, Rhobtb3, Esr1, Antxr1, Tekt3, Raet1d, Nrp1, Cyp39a1, Cenpp, Commd7, Pik3cg, Mob1b, Crk, Ech1, Dnajc8, Cdk5rap3, Pdk1, Ralbp1,
Clasrp, Tfrc, Ly96, Arpc3, Mlf2, Dph3, Pisd-ps1, Golt1b, Syncrip, Med14, Slc35b2, Galnt1, Vps13b, Ube2f, Rnf10, Arhgap9, Ndufa3, Zc3hc1, Pgap2, Hlcs, Rnls, Bcl2a1d, Shld2, Atg2b, Fundc2,
Azin2, Snord52, BC065397, Mkln1, Zbtb45, Gm11149, Trpv2, Fbxo42, 9330179D12Rik, Mrpl39, Vma22, Krcc1, Ttpal, Tsc22d4, Taf4, Dnm3os, Gfi1, Cip2a, Tagln2, Creb3, Pcbp1, Gdap10, Ell3, Il6, Rbm38,
Fam131a, Mkks, Tor1aip1, Plac1, Ptk2, Extl3, Sfrp2, Cd80, Uap1l1, Dnttip2, Sp140l2, Fchsd2, Prr13, Blvra, Acad11, Atrip, Taf11, Cep128, Mns1, Trnt1, Or5a3, Stk32b, Rnft1, Cage1, Lclat1,
Uqcrq, 4930581F22Rik, Dynlrb1, Slc7a1, Nmi, Nrbf2, Pfas, Ptp4a1, Zmynd11, Zswim7, Usb1, Napsa, Atf6, Vps18, St7, Rgmb, Eif3d, Mlkl, Rpl6, Nfic, Ociad1, Hmgn5, Lrp6, Mir1953, Hspa4,
Kif11, Atp6v1e1, Tjap1, Stx16, Med6, Ccdc163, Mthfsl, Arl2bp, Snip1, Tfg, Mad2l1bp, Cdc42se2, H4c6, Dhps, Tmem45a, Abhd16a, Cpne1, Yif1b, Calhm6, Rfwd3, Pigk, Spn, Il4, Cd52, Rpl29,
Iqce, Fntb, Nkap, Birc3, Eapp, Eef2k, Zfhx2, Hmgn3, MLL2, Scpep1, Chd3, Suco, Ccdc170, Zfp384, Anapc15, Aaas, Siae, Fbxo45, Omg, Samsn1, Zfp865, Dtwd2, Fcrl1, Psma3, Prrc2a,
Niban3, Rftn2, Stap1, Uba1, Hsd17b12, Slc35b1, Zfp119b, Zhx2, Urm1, Necap1, Klf6, Nek9, Ptpn9, Angptl4, Adhfe1, Emc9, Acat1, Arhgef11, Polg2, Nphp1, Cdc6, Slc25a27, Rex1bd, Zc3h14, Zc3h3,
Asf1a, Tnfsf4, Cux1, Tdrd3, Uggt1, Khdc4, Agpat4, Arih2, Upk3bl, Treml4, Hnrnpd, Iscu, Nub1, Uba5, AI118078, Tubd1, Cisd3, Adamts10, Dynlt5, 2810002D19Rik, Virma, R3hcc1l, Runx1, Ifrd2, Bcas2,
Hmgcll1, Pramel12, Ctnnd1, Gfi1b, Ell, Spr, Rnf167, Kat6a, Adat1, 5730403I07Rik, Napa, Mpdu1, Rnu11, Egln3, Gm4827, L3mbtl3, LOC100504608, Gtf2ird1, Dusp19, Ikzf5, Cemip2, 2810454H06Rik, Kif16b, Acvr2b, Rgs1,
Msto1, Zfp39, Dhodh, Ankrd54, Adamts4, Septin10, Or9q1, Tram1, Mbtd1, Plac8l1, Cep44, Prpf4, Gm5069, Scn3a, Cpt1c, Clcn5, Cbfb, Ebag9, Scaper, Alkbh1, Irag2, Arl15, Ttc17, Gm16023, Rhobtb2,
1700047G03Rik, Fanca, Pcdhb22, Fam114a2, Ncf1, Tmigd1, Gpbp1, Orc1, Rph3a, Gdf1, Prkag1, Psmc2, Cenatac, Vps29, Skic8, Jade2, Tspan17, Ncald, Fbxo25, Cntrob, Mtss1, Pycard, Nkd1, Nudt4, Ado,
Hspb1, Uts2b, Map3k3, Cxxc4, Xpo6, Eps15, 1810034E14Rik, Mcl1, Trpm7, Atp5mc2, Rbp4, Zgrf1, F420014N23Rik, Acsl3, Ifi211, Tvp23b, Arrdc2, Tcf3, Itgb1bp1, Ddx19a, Ckap2, Inhbc, Fbxo33, Lipe, Rccd1,
Tprg1l, Trp53cor1, Ccl7, Gimap3, Lpin2, Laptm4a, Csnk2a1, Tex50, Kars1, Kif23, Rcsd1, Pbdc1, Ahctf1, Ltbp3, Atp5f1a, Fen1, Nlk, Mindy3, Gm11627, Il15, Klrb1c, Zfp91, R3hdm2, Ss18l2

Gene set: ZNF384 CH12.LX mm9
